Organism: Homo sapiens
Source: Harmonizome dataset HPO Gene-Disease Associations
Set type: phenotype
Association: gene-phenotype associations by mapping disease genes to disease phenotypes
Measurement: association by data aggregation

Genes (21):
ABCC9, ACTB, B3GALT6, B3GAT3, CBL, FBN2, FLNA, IFT122, KANSL1, MYH11, MYH7, NAA10, NOTCH1, RPL26, SMAD6, SNIP1, TAB2, TAF2, TGFB2, TGFBR1, TGFBR2

Gene set: bicuspid aortic valve
The presence of an aortic valve with two instead of the normal three cusps (flaps). (Human Phenotype Ontology, HP_0001647)
Link: http://compbio.charite.de/hpoweb/showterm?id=HP:0001647
